PPARGC1B (Homo sapiens): relations recorded in MSigDB transcription factor motif sets

PPARGC1B has its expression controlled by ATF1; EGR1; EGR2; EGR3; ETS2; GCM1; GFI1; MAX; MEIS1; MYB; MYC; MYCN; MYOD1; PAX2; PAX4; POU2F1; SP1; STAT5A; STAT5B; TCF3; TFAP4; ZEB1.